CXCL16 (Homo sapiens): relations recorded in curated interaction databases

CXCL16 interacts with ACE2 (BioGRID) [PMID 37499664]; ACTA1 (BioGRID) [PMID 33961781]; ADAMTSL4 (BioGRID) [PMID 25416956]; APP (BioGRID) [PMID 21832049]; AQP2 (BioGRID) [PMID 32296183]; AQP6 (BioGRID) [PMID 32296183]; AQP9 (BioGRID) [PMID 32296183]; ARL13B (BioGRID) [PMID 32296183]; ATP12A (BioGRID) [PMID 33961781]; ATP13A1 (BioGRID) [PMID 33961781]; ATP1A3 (BioGRID) [PMID 33961781]; ATP6V0E1 (BioGRID) [PMID 32296183]; BIK (BioGRID) [PMID 32296183]; BLK (BioGRID) [PMID 33961781]; CARD10 (BioGRID) [PMID 32296183]; CCDC70 (BioGRID) [PMID 32296183]; CD53 (BioGRID) [PMID 32296183]; CERS4 (BioGRID) [PMID 32296183]; CLDN7 (BioGRID) [PMID 32296183]; CREB3L1 (BioGRID) [PMID 32296183]; CXCR6 (HPRD) [PMID 11017100]; CYSRT1 (BioGRID) [PMID 32296183]; DDX39A (BioGRID) [PMID 32393512]; DNAAF5 (BioGRID) [PMID 33961781]; ELAVL1 (BioGRID) [PMID 19322201].
CXCL16 interacts with FAM209A (BioGRID) [PMID 32296183]; FFAR2 (BioGRID) [PMID 32296183]; FKBP7 (BioGRID) [PMID 32296183]; FNDC9 (BioGRID) [PMID 32296183]; FREM2 (BioGRID) [PMID 33961781]; GALNT12 (BioGRID) [PMID 33961781]; GJA8 (BioGRID) [PMID 32296183]; GORAB (BioGRID) [PMID 32296183]; GPR42 (BioGRID) [PMID 32296183]; HBA1 (BioGRID) [PMID 33961781]; HBA2 (BioGRID) [PMID 33961781]; HHATL (BioGRID) [PMID 32296183]; HOXA1 (BioGRID) [PMID 32296183]; INTS1 (BioGRID) [PMID 33961781]; KASH5 (BioGRID) [PMID 25416956]; KIR2DL3 (BioGRID) [PMID 32296183]; KRT31 (BioGRID) [PMID 32296183]; KRTAP1-3 (BioGRID) [PMID 32296183]; KRTAP10-1 (BioGRID) [PMID 25416956]; KRTAP10-3 (BioGRID) [PMID 25416956]; KRTAP10-7 (BioGRID) [PMID 25416956]; KRTAP10-9 (BioGRID) [PMID 25416956, 32296183]; KRTAP17-1 (BioGRID) [PMID 32296183]; KRTAP2-3 (BioGRID) [PMID 32296183]; KRTAP2-4 (BioGRID) [PMID 32296183].
CXCL16 interacts with KRTAP5-9 (BioGRID) [PMID 25416956, 32296183]; LDLR (BioGRID) [PMID 33961781]; LHFPL5 (BioGRID) [PMID 32296183]; LMNA (BioGRID) [PMID 24623722]; LRP2 (BioGRID) [PMID 33961781]; MDFI (BioGRID) [PMID 25416956, 32296183]; MFF (BioGRID) [PMID 32296183]; MTUS2 (BioGRID) [PMID 25416956]; MUC1 (BioGRID) [PMID 32296183]; NBPF19 (BioGRID) [PMID 32296183]; NEMP1 (BioGRID) [PMID 32296183]; NOTCH2NLA (BioGRID) [PMID 25416956, 32296183]; PEX12 (BioGRID) [PMID 32296183]; PIK3C2A (BioGRID) [PMID 33961781]; SAR1A (BioGRID) [PMID 32296183]; SCAMP1 (BioGRID) [PMID 33961781]; SLC16A2 (BioGRID) [PMID 32296183]; SLC18A1 (BioGRID) [PMID 32296183]; SLC1A1 (BioGRID) [PMID 33961781]; SLC39A1 (BioGRID) [PMID 32296183]; SPN (BioGRID) [PMID 32296183]; SSMEM1 (BioGRID) [PMID 32296183]; STX1A (BioGRID) [PMID 32296183]; TGM1 (BioGRID) [PMID 32296183]; TLCD4 (BioGRID) [PMID 32296183].
CXCL16 interacts with TMEM11 (BioGRID) [PMID 33961781]; TMEM139 (BioGRID) [PMID 32296183]; TMEM14B (BioGRID) [PMID 32296183]; TMEM237 (BioGRID) [PMID 32296183]; TMEM239 (BioGRID) [PMID 25416956, 32296183]; TMEM260 (BioGRID) [PMID 33961781]; TMEM35A (BioGRID) [PMID 32296183]; TMX2 (BioGRID) [PMID 32296183]; TSPAN12 (BioGRID) [PMID 32296183]; UTP20 (BioGRID) [PMID 33961781]; XPO5 (BioGRID) [PMID 33961781].